GO term: thiocyanate peroxidase activity
Species: Homo sapiens
Database: Gene Ontology annotations
Description: Catalysis of the reaction: thiocyanate + H2O2 + H+ = hypothiocyanous acid + H2O.
Identifier: GO:0036393
Parent terms: is a peroxidase activity
Aspect: molecular function
Evidence codes: IBA biological aspect of ancestor; IDA direct assay; IEA electronic annotation

Genes annotated directly (3):
- EPX (eosinophil peroxidase): enables, IEA
- LPO (lactoperoxidase): enables, IDA PMID:12626341; IBA; IEA
- MPO (myeloperoxidase): enables, IEA
